# pericentric heterochromatin formation

Organism: Mus musculus
Source: Gene Ontology annotations
Aspect: biological process
Evidence codes: IBA biological aspect of ancestor; IEA electronic annotation; IMP mutant phenotype; ISO sequence orthology; ISS sequence or structural similarity

The compaction of chromatin located adjacent to the CENP-A rich centromere 'central core' and characterized by methylation of histone H3K9, into heterochromatin, resulting in the repression of transcription at pericentric DNA.

Genes annotated directly (7):
- Cenpv (centromere protein V): involved in, IBA; IEA; ISO; ISS PMID:18772885
- Dicer1 (dicer 1, ribonuclease type III): acts upstream of or within, IMP PMID:15713842
- G2e3 (G2/M-phase specific E3 ubiquitin ligase): involved in, ISS; IEA; ISO
- Hells (helicase, lymphoid specific): involved in, IMP PMID:14612388; IBA
- Sirt6 (sirtuin 6): involved in, ISS; IEA; ISO
- Suv39h1 (suppressor of variegation 3-9 1): involved in, ISS; IEA; ISO
- Suv39h2 (suppressor of variegation 3-9 2): involved in, ISS; ISO

Identifier: GO:0031508
Synonyms: centromere chromatin silencing; centromeric heterochromatin biosynthesis; centromeric heterochromatin formation; centromeric silencing; chromatin silencing at centromere; heterochromatic silencing at centromere
Parent terms: is a constitutive heterochromatin formation
